Gene set: cntfr
Organism: Homo sapiens
Source: Harmonizome dataset GeneRIF Biological Term Annotations
Set type: biological term
Association: gene-biological term associations from literature-supported statements describing functions of genes
Measurement: association by literature curation
ciliary neurotrophic factor receptor. This gene encodes a member of the type 1 cytokine receptor family. The encoded protein is the ligand-specific component of a tripartite receptor for ciliary neurotrophic factor, which plays a critical role in neuronal cell survival, differentiation and gene expression. Binding of ciliary neurotrophic factor to the encoded protein recruits the transmembrane components of the receptor, gp130 and leukemia inhibitory factor receptor, facilitating signal transduction. Single nucleotide polymorphisms in this gene may be associated with variations in muscle strength, as well as early onset of eating disorders. Alternatively spliced transcript variants have been observed for this gene. [provided by RefSeq, May 2011] (NCBI Entrez Gene Database, 1271)

Genes (5):
- ALK (ALK receptor tyrosine kinase)
- CNTFR (ciliary neurotrophic factor receptor)
- IL6ST (interleukin 6 cytokine family signal transducer)
- LIFR (LIF receptor subunit alpha)
- SLC6A2 (solute carrier family 6 member 2)
